Transcription factor: ZBTB39 (zinc finger and BTB domain containing 39)
Species: Homo sapiens
Database: ChEA3 tissue library, osteoblast
Content: genes co-expressed with the factor in samples of this tissue

Co-expressed genes (300):
ZNF629, HIC2, CUL1, WDR82, RRP1B, WDR33, DCAF1, DHX9, PTPN9, LARP4B, ZNF92, ATXN1L, URB2, AGK, CCNJ, DCAF7, BRPF1, ZBED4, MIEF1, GTF3C4, AFG3L2, FOXO3B, MAML1, HIRA, GTF3C1,
FAM168B, CBL, CRKL, MED1, ZNRF3, LARP1, SMARCA4, NCOA5, EIF4G2, AKAP1, TNPO3, CHD4, ADNP2, UTP20, SENP1, UBN1, TRRAP, UBE3C, ZNF609, EIF4H, PDCD11, NUP153, ELF4, MEX3A, CHST10,
KPNB1, CAMSAP1, GCN1, AHCTF1, AREL1, CTCF, CHD8, CCAR2, XPO6, PLAGL2, SLC25A25, THRAP3, TADA2B, ARID1A, DDN, CNOT9, DDX21, DGCR8, ZSCAN25, TAF5L, ZNF473, TBC1D9, KAT6A, DENND5A, CKAP5,
CNOT1, ATXN7L3B, XPO7, HCFC1, RNF4, HEATR1, NAF1, ILF3, ATP5MF-PTCD1, UBE2O, PPRC1, HSP90AB1, RASA3, YOD1, ZNF551, POLR1A, STRN4, SETD5, ZNF823, SLC35B4, SELENOI, RP11-315D16.2, DCAF12, HMGXB4, EDC4,
RPTOR, GEMIN5, ZNF142, KDM1A, PDE7A, ZKSCAN2, AMER1, TBC1D14, XPO4, UBQLN1, PRKDC, ADGRA3, CASP2, PHF2, TCF3, TMEM121B, ZNF777, PRPF8, PRRC2A, TMEM164, AKT1, FAM53B, SLC25A15, NSD1, POLR2B,
SPEN, G3BP1, USP31, CBX2, BCL9, JADE3, PUS7, CDYL2, PANX1, MYB, GNA11, RBM15B, ZNF618, TNPO2, NUP98, SUPT16H, HEY1, BRD2, MYH9, LL0XNC01-240C2.1, BEND3, NUP205, SLC5A6, TMTC4, PUM2,
ANAPC1, EPHB4, EIF4G1, WDR5, ATXN7L3, LZTS1, PRDM4, QSOX2, NUP188, OBI1, QRICH1, SCAF4, RP11-381E24.1, CDK12, SNRNP200, ZNF317, WDR4, C9orf72, PCGF3, VCP, EARS2, ZNF730, CDC14A, LARS2, MARK2,
COX10, H3P6, TUBGCP3, ADNP, EP300, ALKBH4, ZNF678, ZNF280B, ADAR, RASSF5, FKBP15, POLR1F, CBX5, CHD1, WDR3, RIOX1, FANCC, SART3, EXTL3, RBFOX2, LIG3, ZNF507, KDM3B, ICE1, HNRNPR,
DNAJC14, NUP50, ELOVL4, CASKIN2, SENP3-EIF4A1, TMEM109, CARM1, ANXA2, TATDN2, CTD-2116N17.1, PBRM1, SEMA4C, GPRIN1, PRKAR2A, SLF2, ZNF646, NONO, TTC4, RRN3, ACTB, NRIP1, TPM4, RAPGEF1, PODXL2, RNF216,
POLR2A, DUSP16, SLC7A5P1, PACSIN2, PURB, KMT2D, INTS5, NRF1, KAT14, ZNF443, GPAT4, POGK, SPECC1L, BCLAF1, SUN2, ANKRD52, USP22, ABCF2, ZBTB5, SOX11, HSPA8, XPO5, JARID2, C4orf46, FAM78A,
MSL2, ZBTB24, ANKFY1, XKR8, GATAD2A, POP1, NAA15, ZNF697, SURF4, WDCP, TTLL4, ZCCHC18, RIF1, API5, HEATR3, CORO1A, INO80, ZNF764, FOXK2, NOLC1, PPP4R1, PIM1, DHX33, RANBP6, FBXO34,
DNMT1, PRPF40A, RP11-598P20.3, ZNF518B, NUP160, HPS6, DLL1, SH3GL1, DHX37, RTL10, USP13, PPP1R26, ZNF184, TMEM108, MTF2, DCP1A, YTHDF1, XIRP1, INTS2, HNRNPU, NUP214, CS, C6orf47, RTL6, DDX31
